GO term: 10-formyltetrahydrofolate catabolic process
Species: Drosophila melanogaster
Database: Gene Ontology annotations
Description: The chemical reactions and pathways resulting in the breakdown of 10-formyltetrahydrofolate, the formylated derivative of tetrahydrofolate.
Identifier: GO:0009258
Synonyms: 10-formyl-THF catabolic process; 10-formyl-THF catabolism; 10-formyltetrahydrofolate breakdown; 10-formyltetrahydrofolate catabolism; 10-formyltetrahydrofolate degradation
Parent terms: is a 10-formyltetrahydrofolate metabolic process; is a folic acid-containing compound catabolic process; is a dicarboxylic acid catabolic process
Aspect: biological process
Evidence codes: IBA biological aspect of ancestor; IEA electronic annotation

Genes annotated directly (1):
- CG8665 (uncharacterized protein): involved in, IEA; IBA
